StemCell_Shim04_25genes_UpRegulated
Homo sapiens, GeneSigDB

Table 1. Top 25 most highly up-regulated genes ?Transcripts that are classified with unknown function by LocusLink Gene Ontology terms have been excluded. ?Quantification of gene expression and fold change between day 0 and day 10 samples were analyzed using the Rosetta Resolver Expression Data Analysis System. Transcripts with fold change  3 and p   0.001 were selected for each of the three experiments. Then  mean fold change (Fold) and corresponding standard error of the mean (SEM) of reproducible and nonredundant genes in all three microarray experiments were calculated.

Tissue: Stem Cell
Study organism: Human
Platform: affy_HG-U95Av2
Source paper: PMID 15246160, table11

Genes (25):
- ABCC3 (ATP binding cassette subfamily C member 3)
- DHCR24 (24-dehydrocholesterol reductase)
- EFCAB13 (EF-hand calcium binding domain 13)
- EMILIN1 (elastin microfibril interfacer 1)
- F13A1 (coagulation factor XIII A chain)
- FCER1G (Fc epsilon receptor Ig)
- FKBP1B (FKBP prolyl isomerase 1B)
- FYB1 (FYN binding protein 1)
- GNAZ (G protein subunit alpha z)
- GNG11 (G protein subunit gamma 11)
- GP5 (glycoprotein V platelet)
- HBG2 (hemoglobin subunit gamma 2)
- HGD (homogentisate 1,2-dioxygenase)
- HMMR (hyaluronan mediated motility receptor)
- ITGA6 (integrin subunit alpha 6)
- LGALS1 (galectin 1)
- MEF2C (myocyte enhancer factor 2C)
- MPO (myeloperoxidase)
- MVD (mevalonate diphosphate decarboxylase)
- MYLK (myosin light chain kinase)
- PPBP (pro-platelet basic protein)
- PROS1 (protein S)
- THBS1 (thrombospondin 1)
- TPSAB1 (tryptase alpha/beta 1)
- UQCRFS1 (ubiquinol-cytochrome c reductase, Rieske iron-sulfur polypeptide 1)
